Gene set: H3K36me3 astrocyte hg19
Species: Homo sapiens
Database: Enrichr library ENCODE Histone Modifications 2015
Set type: genes marked by a histone modification in a cell type, from ChIP-seq
Resource: http://genome.ucsc.edu/ENCODE/downloads.html

Genes (2000):
AAR2, ABCA7, ABCB6, ABCC10, ABHD11, ACAA1, ACAA2, ACACA, ACAD10, ACAD11, ACAD8, ACAD9, ACADM, ACADS, ACADSB, ACADVL, ACAP3, ACAT1, ACAT2, ACBD3, ACBD5, ACBD6, ACLY, ACO1, ACO2,
ACOT13, ACOX3, ACP1, ACP2, ACTB, ADAMTS1, ADAMTS6, ADAR, ADCY10, ADCY5, ADCY9, ADD1, ADH5, ADHFE1, ADI1, ADIG, ADIPOR1, ADM, ADM5, ADNP, ADPGK, ADSL, ADSS2, AEBP1, AEBP2,
AFG3L2, AGER, AGO2, AGPAT4-IT1, AIFM1, AKR7A2P1, ALG5, AMDHD2, AMELY, AMIGO2, AMMECR1L, AMOTL1, AMOTL2, AMY2B, ANAPC2, ANAPC4, ANAPC5, ANGPTL1, ANGPTL2, ANGPTL3, ANGPTL6, ANGPTL7, ANKMY2, ANKRD13D, ANKRD34A,
ANP32A, ANP32B, ANP32E, ANTXR1, ANTXR2, AP2A1, AP2A2, AP2B1, AP2M1, AP3B1, AP3M1, AP3M2, AP3S1, AP3S2, AP4B1, AP4M1, APMAP, ARFRP1, ARHGAP1, ARHGDIA, ARHGEF1, ARHGEF11, ARHGEF17, ARHGEF2, ARHGEF25,
ARHGEF40, ARL6IP1, ARMC10, ARMCX2, ARMCX3, ARMCX4, ARMCX5, ARMCX6, ASNSD1, ASPSCR1, ATF2, ATF4, ATF5, ATF7IP, ATG2B, ATG3, ATG4B, ATG5, ATG7, ATG9A, ATIC, ATL1, ATL3, ATN1, ATP5F1A,
ATP5F1B, ATP5F1C, ATP5F1D, ATP5IF1, ATP5MC1, ATP5MC2, ATP5MC3, ATP5ME, ATP5MF, ATP5MF-PTCD1, ATP5MGL, ATP5PB, ATRAID, ATXN1, ATXN7, ATXN7L3, AUP1, AURKAIP1, AXIN1, AXIN2, B3GALT4, B3GAT3, B3GNT8, BABAM1, BAZ1B,
BAZ2A, BBIP1, BBOF1, BBS1, BCKDK, BCL10, BCL7C, BDH2, BDP1, BET1, BEX4, BFAR, BNIP3L, BOLA3-DT, BRD10, BRD4, BRMS1, BRMS1L, BRWD1, BRWD3, BTAF1, BTBD1, BTBD6, BTBD7, BTF3L4,
BTN2A3P, BUB1B, BUD31, BYSL, C10orf88, C11ORF48, C11orf68, C1orf74, C5orf24, C6orf163, C7orf25, C8orf76, CA5BP1, CAAP1, CACNB3, CAD, CALR, CAMK2D, CAMKK2, CAMKMT, CAPN10, CAPZA1, CAPZA2, CASC3, CASP6,
CATSPERT, CAVIN3, CAVIN4, CBR1, CCAR1, CCBE1, CCDC117, CCDC125, CCDC17, CCDC51, CCDC61, CCDC71, CCDC71L, CCDC85B, CCL2, CCN1, CCNB1, CCNL2, CCT6A, CD109, CD24, CDC26, CDCA5, CDK4, CELF1,
CENPN, CENPS-CORT, CERK, CES2, CFAP251, CFAP73, CFL1, CFL2, CFLAR-AS1, CHCHD1, CHERP, CHMP2A, CHMP4A, CHTF8, CIAO1, CIAO3, CLASRP, CLMP, CLPTM1L, CMC2, CMC4, CMTM1, CNOT12, CNOT7, CNTD1,
COA4, COL10A1, COPB1, COPB2, COPE, COPG2, COPS2, COPS3, COPS4, COPS5, COPS6, COPS7B, COPS8, COPZ1, COQ4, COX20, COX8A, CPEB2, CPEB3, CPEB4, CRCP, CRELD1, CRIPAK, CRYZ, CS,
CSAD, CSF1R, CSHL1, CSKMT, CSNK1A1, CSNK1G1, CSTB, CSTF1, CSTF2, CTNNAL1, CTNNBL1, CTTNBP2NL, CTXN1, CUL4A, CUL9, CUZD1, CYB561D1, CYCSP52, CYP27B1, DBNL, DCAF12, DCDC1, DCLK1, DCLRE1B, DCTN2,
DCTPP1, DDAH1, DDAH2, DDRGK1, DDX24, DDX49, DDX52, DDX56, DENND10, DENND10P1, DEPDC1, DEPDC4, DESI1, DHCR7, DHFR, DHFR2, DHPS, DHRS1, DHX32, DHX8, DHX9, DIO1, DIS3, DMAC2L, DNAAF2,
DNAJA3, DNAJB9, DNAJC24, DNALI1, DND1, DNHD1, DNM3OS, DNMBP-AS1, DOP1B, DPH2, DRAP1, DRC9, DROSHA, DSCC1, DSCR9, DSE, DSTNP2, DUSP12, DUSP3, DVL2, DXO, DYRK1B, EAF1, EARS2, ECHDC1,
ECHDC3, ECM1, EEF1A1, EEF1AKMT1, EEF1B2, EEF1E1, EEF1G, EGOT, ELAC2, ELFN1, ELMO3, ELMOD3, EMC4, EMC6, EMC7, EML1, EML3, EMP1, ENAH, ENC1, ENDOG, ENDOV, ENO1, ENSA, ENTREP3,
ENY2, EPM2AIP1, ERGIC3, ERLEC1, ERRFI1, ESYT1, ESYT2, EVC2, EXO5, EXOC3L1, EXOC7, EXOSC8, FADD, FAF2, FAM111B, FAM120A, FAM120B, FAM193A, FAM216A, FAM219B, FAM32A, FAM47E, FAM50A, FAN1, FANK1,
FASTKD2, FASTKD3, FASTKD5, FAU, FBLL1, FBLN1, FBLN5, FBRS, FBXL12, FBXO10, FBXO22-AS1, FBXW7, FCER1G, FCHSD1, FCHSD2, FDX2, FECH, FGD1, FHDC1, FIBP, FLACC1, FLAD1, FLJ32224, FLJ41484, FLJ44635,
FN1, FNDC4, FNDC5, FNDC9, FOS, FOXN3-AS2, FPGS, FPGT-TNNI3K, FRS2, FRY, FRYL, FSBP, FSD2, FTH1, FTL, FTO, FTSJ1, FTSJ3, FTX, FUS, FUZ, FXN, FYN, GABARAP, GABPB1-IT1,
GABPB2, GADD45B, GALE, GALNT4, GALR3, GANAB, GARIN5B, GASK1B, GATC, GCC2, GCHFR, GCNA, GDI1, GEM, GEN1, GET1, GET3, GET4, GFER, GFM1, GFM2, GFPT1, GFPT2, GGA3, GGH,
GH1, GH2, GJC2, GK5, GLA, GLOD4, GLS, GLUD1, GLYR1, GNAS-AS1, GNG10, GNG12, GNG3, GNS, GP1BA, GP1BB, GP5, GPAA1, GPALPP1, GPD1, GPI, GPN3, GPR135, GPR18, GPR21,
GPR82, GPS2, GPX1, GRAMD1A, GSDMB, GSKIP, GSN, GSS, GTF2H1, GTF3C6, GUCA1B, GUSBP5, GYG1, GYS1, HACD1, HACD2, HAL, HAUS1, HCFC1R1, HDAC1, HDAC2, HDAC3, HDAC6, HDAC7, HDAC8,
HDHD3, HDX, HEMK2, HGD, HGS, HHIPL2, HIF1A-AS2, HIGD1A, HIGD1B, HIGD2A, HILPDA, HINFP, HINT2, HINT3, HLA-E, HMCES, HMG20A, HMG20B, HMGB2, HMGN1, HNRNPUL2-BSCL2, HP1BP3, HPS5, HS3ST3A1, HS3ST3B1,
HSD11B2, HSF2BP, HSH2D, HSPE1-MOB4, HYCC1, HYOU1, HYPK, ICE1, ICMT, ID1, IER3, IER3IP1, IFFO1, IFFO2, IFI27L1, IFI35, IFNGR1, IFNGR2, IFT70B, IKBKG, IL10RB, IL11RA, IL4I1, IL6ST, ILF3,
IMP4, IMPA1, IMPDH2, INO80B, INO80B-WBP1, IPMK, IPO11, IPO4, IPO7, IPO8, IPO9, IPPK, IQCC, IQCH, IQCK, ISYNA1, ITGA10, ITGB1BP1, ITGB1BP2, ITGBL1, ITPKA, ITPRIP, ITPRIPL2, JARID2, JDP2,
JMJD8, JPT1, JTB, KANSL2, KAT14, KBTBD4, KBTBD6, KCMF1, KCNJ14, KCNK7, KHDC4, KIF22, KIF7, KIF9, KIN, KLHDC4, KLHL4, KLHL42, KLHL5, KLHL7, KLHL9, KLRA1P, KPNA1, KPNA2, KPNA3,
KPNA4, KPNA5, KPNA6, KPNB1, KRABD2, KRT10-AS1, KRT8, KTI12, KYAT1, KYAT3, L2HGDH, LAG3, LAMTOR2, LAMTOR5, LARGE1, LARP4B, LARP6, LARP7, LARS2, LAS1L, LASP1, LDLR, LETMD1, LGALS1, LHFPL2,
LINC00189, LINC00273, LINC00294, LINC00515, LINC01551, LINC01599, LNX2, LOC100009676, LOC100126784, LOC100128054, LOC100128071, LOC100129518, LOC100129534, LOC100129550, LOC100130197, LOC100130451, LOC100130452, LOC100130522, LOC100130557, LOC100130581, LOC100131193, LOC100132273, LOC100132891, LOC100133315, LOC100192204,
LOC100192378, LOC100271702, LOC100271836, LOC100287616, LOC100288123, LOC100288432, LOC100288842, LOC100288911, LOC100289495, LOC100302401, LOC100335030, LOC100499177, LOC100505716, LOC100506046, LOC100506071, LOC100506314, LOC100506548, LOC100506713, LOC100506866, LOC100506930, LOC100506939, LOC100506963, LOC100506994, LOC100507246, LOC100507331,
LOC100507346, LOC100630918, LOC100652768, LOC139201, LOC143666, LOC147727, LOC147804, LOC148413, LOC155060, LOC158572, LOC253039, LOC255512, LOC283624, LOC283663, LOC284009, LOC284801, LOC285033, LOC286367, LOC390940, LOC400236, LOC401320, LOC401397, LOC401588, LOC441461, LOC493754,
LOC642852, LOC646471, LOC727896, LOC728640, LOC728730, LOC728758, LOC728819, LOC730101, LOC93622, LONRF1, LRRC14, LRRC4, LRRC66, LRRC69, LRRC73, LRRK1, LSM14A, LSM14B, LYPLA1, LYPLA2, LYSMD1, LYSMD3, LYSMD4, LYVE1, MADD,
MAEA, MAF1, MAFF, MAK16, MAML1, MAML2, MAN2B1, MANF, MAP3K11, MAP4, MAP4K2, MAP9, MAPDA, MAPK1IP1L, MAPKBP1, MAPRE1, MARS1, MAU2, MAVS, MBD1, MBD6, MBLAC1, MBTPS1, MBTPS2, MC1R,
MCEE, MCM5, MCM7, MCMBP, MDH2, MDM2, MDM4, MDP1, MEA1, MEAF6, MECR, MED18, MED20, MED4, MED6, MED8, MED9, MEG3, MEG8, MELK, MEN1, MEST, METTL6, MFAP3, MGC12916,
MGC15885, MIDEAS, MIEN1, MIER1, MIER2, MIER3, MIF-AS1, MIR100HG, MIR101-2, MIR106B, MIR1178, MIR1185-1, MIR1185-2, MIR1229, MIR1234, MIR1237, MIR1284, MIR1304, MIR130A, MIR130B, MIR1343, MIR140, MIR144, MIR15A, MIR16-1,
MIR181A2, MIR181B2, MIR186, MIR194-1, MIR197, MIR1972-1, MIR1972-2, MIR199A2, MIR200C, MIR2110, MIR2116, MIR215, MIR22, MIR23AHG, MIR24-2, MIR25, MIR26B, MIR301A, MIR301B, MIR302A, MIR302B, MIR302C, MIR302D, MIR3064, MIR3074,
MIR30C1, MIR30C2, MIR3115, MIR3117, MIR3120, MIR3121, MIR3122, MIR3124, MIR3125, MIR3126, MIR3128, MIR3129, MIR3130-1, MIR3130-2, MIR3136, MIR3138, MIR3145, MIR3146, MIR3152, MIR3153, MIR3157, MIR3162, MIR3165, MIR3170, MIR3173,
MIR3175, MIR3177, MIR3178, MIR3182, MIR3184, MIR3187, MIR3190, MIR3191, MIR3192, MIR3193, MIR3194, MIR3197, MIR31HG, MIR320A, MIR320E, MIR324, MIR328, MIR331, MIR33B, MIR3648-1, MIR3654, MIR3661, MIR367, MIR3685, MIR3687,
MIR378D2, MIR3916, MIR3940, MIR3944, MIR424, MIR4253, MIR4256, MIR4258, MIR4260, MIR4262, MIR4271, MIR4273, MIR4284, MIR4289, MIR4292, MIR4296, MIR4305, MIR4453, MIR4453HG, MIR4467, MIR4473, MIR4482, MIR4484, MIR4511, MIR4513,
MIR4517, MIR451A, MIR451B, MIR452, MIR4529, MIR4530, MIR4636, MIR4648, MIR4653, MIR4657, MIR4658, MIR4665, MIR4667, MIR4672, MIR4676, MIR4680, MIR4685, MIR4688, MIR4690, MIR4691, MIR4695, MIR4700, MIR4701, MIR4712, MIR4721,
MIR4723, MIR4730, MIR4732, MIR4742, MIR4743, MIR4745, MIR4746, MIR4747, MIR4748, MIR4749, MIR4753, MIR4761, MIR4765, MIR4769, MIR4773-1, MIR4773-2, MIR4777, MIR503, MIR503HG, MIR5047, MIR548D1, MIR554, MIR558, MIR564, MIR567,
MIR570, MIR593, MIR623, MIR637, MIR643, MIR663A, MIR663B, MIR671, MIR711, MIR761, MIR762, MIR877, MIR9-2, MIR922, MIR93, MIR937, MIR942, MIRLET7B, MIRLET7BHG, MIRLET7C, MIRLET7D, MIRLET7E, MIRLET7G, MIRLET7I, MIS18BP1,
MITD1, MKI67, MLLT10P1, MLX, MPDZ, MPHOSPH10, MPHOSPH9, MPI, MPRIP, MRC2, MRE11, MRI1, MRM2, MRM3, MRPL15, MRPL18, MRPL20, MRPL28, MRPL30, MRPL36, MRPL41, MRPL46, MRPL49, MRPS11, MRPS18C,
MRPS21, MRPS26, MRPS7, MRS2P2, MSANTD4, MSL3B, MSMO1, MSRB2, MSRB3, MST1P2, MTA2, MTERF1, MTERF2, MTG1, MTRF1L, MUL1, MUM1, MUTYH, MVP, MYDGF, MYLIP, MZT2B, NAPRT, NBPF10, NBPF15,
NCKIPSD, NDUFA6, NDUFA7, NDUFAF5, NDUFAF8, NDUFS3, NECAB3, NECTIN2, NECTIN4, NEK1, NEK2, NEK3, NEK4, NEK5, NEK6, NEK7, NEK8, NEK9, NEMF, NET1, NEU1, NEU3, NEXN, NFKB1, NFKB2,
NFS1, NFU1, NFX1, NFYA, NFYB, NFYC, NGLY1, NHLH1, NIF3L1, NIFK, NIPAL4, NKIRAS1, NLGN2, NLRC3, NLRC4, NLRC5, NLRP1, NMB, NOL12, NOP10, NOP53, NOP9, NPHP3-ACAD11, NPPA-AS1, NR1D2,
NR1H2, NR1H3, NR2C1, NR2C2, NR2E3, NR2F1, NR2F2, NRBP1, NRBP2, NRON, NSUN3, NTMT1, NTPCR, NUAK1, NUAK2, NUBP1, NUBP2, NUBPL, NUDC, NUDCD1, NUDCD2, NUDCD3, NUDT12, NUDT16, NUDT17,
NUDT21, NUFIP1, NUP62, NUTF2, NXF1, OCIAD1, OCIAD2, ODAD3, OFD1, OPA1, OPN3, OR1K1, OR1L6, ORAI2, ORAI3, ORC3, ORMDL1, ORMDL2, ORMDL3, OSBPL7, OSGEP, OVCA2, OXSM, P4HB, PAAF1,
PABIR1, PABIR2, PABPN1, PACS1, PAF1, PAG1, PAK2, PAK6, PAN2, PAPOLA, PAPOLG, PAR1, PARK7, PARN, PARP1, PARP2, PARP4, PARP6, PARP9, PARVA, PARVB, PASK, PAWR, PAX4, PBLD,
PCBP1, PCBP1-AS1, PCBP3, PCDHGB8P, PDAP1, PDHX, PDIA3P1, PDPK1, PDRG1, PDS5A, PFDN5, PGAM1, PGAM5, PHETA2, PHF23, PHLDB3, PHRF1, PIAS3, PIBF1, PIK3C2A, PIMREG, PIP5KL1, PISD, PITHD1, PLEKHA2,
PLEKHA3, PLEKHA5, PLEKHA8, PLEKHB2, PLEKHG4, PLEKHJ1, PLGRKT, PLOD3, PLP2, PLPP1, PLPP4, PLPP5, PLXNA3, PMCH, PMS2CL, PMS2P3, PNKP, PNLDC1, PNRC2, POFUT2, POFUT4, POLD2, POLR1C, POLR1H, POLR2H,
POLR2K, POMK, POP1, POP5, POP7, POPDC1, POT1, PPA1, PPA2, PPAN, PPAT, PPCS, PPIA, PPIB, PPID, PPIE, PPIF, PPIH, PPM1F, PPM1K, PPM1M, PPME1, PPOX, PPP1CA, PPP2CA,
PPP3CA-DT, PPP6R1, PPT1, PPWD1, PQBP1, PRDX5, PREB, PRELID1, PRKCSH, PRKD3, PRMT2, PRMT3, PRMT5, PRMT7, PRPF4, PRRC2B, PRRC2C, PSKH1, PSMB3, PSMB5, PSMB6, PSMD5, PSPH, PTOV1, PTPN1,
PTPN23, PTPN6, PTPN9, PTPRA, PTPRCAP, PTPRF, PTPRJ, PTPRK, PURB, PUS1, PWAR5, PYCR2, PYCR3, PYGO1, PYGO2, QARS, QSER1, RAB24, RAB33B, RAB3GAP1, RAB3GAP2, RABAC1, RABEP1, RABEP2, RABEPK,
RABGGTA, RABGGTB, RACK1, RAD23A, RAI14, RANBP10, RAPGEFL1, RARS2, RBM4, RBM42, RBM8A, RBMX, RBMY1A3P, RC3H1, RECQL4, REEP2, REEP3, REEP5, RETSAT, RFLNB, RHOF, RIMOC1, RING1, RLIM, RMDN2,
RNF113A, RNF113B, RNF181, RNF4, RNF5P1, RNH1, RNU4ATAC, RNU6ATAC, ROCK1P1, RPL10, RPL11, RPL12, RPL13, RPL13P5, RPL14, RPL15, RPL17, RPL18, RPL18A, RPL19, RPL21, RPL21P28, RPL22, RPL23, RPL23AP32,
RPL23AP64, RPL24, RPL26, RPL27, RPL28, RPL29, RPL30, RPL31, RPL32, RPL34, RPL35, RPL36, RPL36A, RPL36A-HNRNPH2, RPL36AL, RPL37, RPL38, RPL39, RPL41, RPL7A, RPL7L1, RPLP0, RPLP1, RPLP2, RPP14,
RPS13, RPS15A, RPS2, RPS20, RPS21, RPS27, RPS28, RPS3A, RPS4Y2, RPS6KA4, RPSAP52, RRP7A, RSAD1, RSRC2, RTEL1-TNFRSF6B, RTL5, RTL8A, RTL8C, RUSC1, RUSC1-AS1, RUSC2, RXFP4, S100A6, S100PBP, SAAL1,
SAC3D1, SAE1, SAMD1, SARNP, SARS1, SARS2, SART3, SASS6, SAXO6, SC5D, SCARA3, SCARB2, SCARF1, SCARF2, SCARNA15, SCARNA23, SCARNA27, SCARNA5, SCARNA8, SCARNA9, SCLT1, SCML1, SCN1A, SCN1B, SCN9A,
SCRIB, SDHAF2, SEC23B, SEC61B, SEC61G, SECISBP2, SELPLG, SEPHS2, SERINC4, SERPINE1, SF3A2, SF3B4, SFT2D1, SFXN1, SFXN4, SFXN5, SGMS2, SGPL1, SH2B1, SH2B3, SH2D5, SH3BGRL3, SH3GLB1, SHKBP1, SHLD2,
SHPRH, SIGMAR1, SIPA1, SIRAL1, SIRAL2, SIRT6, SIRT7, SKIDA1, SLBP, SLC12A6, SLC13A3, SLC15A4, SLC16A1, SLC16A2, SLC16A4, SLC22A17, SLC25A10, SLC25A11, SLC25A12, SLC25A14, SLC25A15, SLC25A17, SLC25A24, SLC25A25, SLC25A32,
SLC25A34, SLC25A36, SLC25A37, SLC25A40, SLC25A43, SLC25A44, SLC25A45, SLC25A46, SLC25A5-AS1, SLC25A6, SLC26A10P, SLC30A1, SLC30A5, SLC30A6, SLC30A7, SLC30A9, SLC35B2, SLC35H1, SLC38A6, SLC3A2, SLC48A1, SLC4A2, SLC4A3, SLC4A7, SLC5A2,
SLC5A6, SLC7A6OS, SLC9A3-OT1, SLIRP-OT1, SLTM, SLU7, SLX4, SMC2, SMC3, SMC4, SMC5, SMC6, SMCR5, SMCR8, SMDT1, SMG5, SMG6, SMG7, SMG9, SMIM12, SMIM26, SMOX, SMTN, SMU1, SNAI1,
SNAPC5, SND1-IT1, SNHG32, SNHG9, SNORA1, SNORA10, SNORA11, SNORA14B, SNORA15, SNORA16A, SNORA17A, SNORA17B, SNORA18, SNORA20, SNORA21, SNORA22, SNORA23, SNORA24, SNORA25, SNORA26, SNORA27, SNORA28, SNORA29, SNORA2A, SNORA2B,
SNORA2C, SNORA30, SNORA31, SNORA32, SNORA33, SNORA37, SNORA38, SNORA3B, SNORA40, SNORA41, SNORA44, SNORA46, SNORA47, SNORA48, SNORA49, SNORA50A, SNORA50C, SNORA51, SNORA52, SNORA53, SNORA54, SNORA55, SNORA56, SNORA57, SNORA58,
SNORA59A, SNORA59B, SNORA5A, SNORA5B, SNORA5C, SNORA60, SNORA61, SNORA62, SNORA63, SNORA64, SNORA65, SNORA66, SNORA67, SNORA68, SNORA69, SNORA70, SNORA71E, SNORA72, SNORA74B, SNORA75, SNORA77, SNORA78, SNORA79, SNORA7A, SNORA7B,
SNORA8, SNORA80A, SNORA80E, SNORA81, SNORA84, SNORA9, SNORD10, SNORD100, SNORD102, SNORD108, SNORD114-1, SNORD114-10, SNORD114-11, SNORD114-12, SNORD114-13, SNORD114-14, SNORD114-15, SNORD114-16, SNORD114-17, SNORD114-18, SNORD114-19, SNORD114-2, SNORD114-20, SNORD114-21, SNORD114-22,
SNORD114-23, SNORD114-24, SNORD114-25, SNORD114-26, SNORD114-27, SNORD114-28, SNORD114-29, SNORD114-30, SNORD114-31, SNORD116-27, SNORD117, SNORD119, SNORD121B, SNORD123, SNORD124, SNORD138, SNORD15B, SNORD1A, SNORD1B, SNORD1C, SNORD20, SNORD21, SNORD22, SNORD24, SNORD26,
SNORD27, SNORD28, SNORD29, SNORD30, SNORD31, SNORD32A, SNORD33, SNORD34, SNORD35A, SNORD35B, SNORD36A, SNORD36B, SNORD36C, SNORD38A, SNORD38B, SNORD44, SNORD46, SNORD47, SNORD48, SNORD5, SNORD52, SNORD54, SNORD56, SNORD57, SNORD58A,
SNORD58B, SNORD58C, SNORD59A, SNORD59B, SNORD6, SNORD60, SNORD61, SNORD64, SNORD65, SNORD73A, SNORD75, SNORD76, SNORD77, SNORD78, SNORD79, SNORD80, SNORD81, SNORD83A, SNORD83B, SNORD87, SNORD88A, SNORD88B, SNORD91A, SNORD91B, SNORD93,
SNORD95, SNORD96A, SNORD97, SNORD99, SNRNP200, SNX16, SNX18, SOAT2, SOCS1, SOCS4, SOCS5, SOCS6, SOCS7, SP140L, SPATA21, SPATA25, SPATA2L, SPATS2L, SPHAR, SPHK1, SPHK2, SPICE1, SPRED3, SPTAN1, SPTBN5,
SRP72, SRRT, SRSF4, SRXN1, SSR2, SSX2IP, ST20-AS1, ST7-AS1, ST7-AS2, STAMBP, STPG4, STRIP1, STX4, STYXL1, SUMF2, SUMO1, SUMO1P3, SUMO2, SUMO3, SUMO4, SUOX, SUPT16H, SUPT20H, SUPT5H, SYCE1L,
SYF2, SYNGR3, SYNRG, SYPL1, TADA3, TAF5L, TAF6L, TAF7, TAF9B, TAGLN, TARS2, TAS2R19, TAS2R4, TAS2R5, TAS2R50, TAX1BP3, TBC1D15, TBC1D17, TBC1D3, TBC1D3F, TBX18, TCAF1, TCAM1P, TCEAL8, TCEAL9,
TDP1, TDP2, TEFM, TEP1, TERF2, TET2, TFAM, TFB1M, TFB2M, TFDP1, TFE3, TFIP11, TFPI, TFPT, TGFB1I1, THAP11, THAP3, THAP5, THAP9, THOC6, THSD4, TICAM2, TIGD2, TIMM10, TIMM17A,
TIMM17B, TIMMDC1, TIPARP, TM2D1, TM2D2, TM2D3, TM6SF2, TMA7, TMED10P1, TMED4, TMEFF1, TMEM106A, TMEM127, TMEM14B, TMEM167A, TMEM170A, TMEM179B, TMEM183A, TMEM183BP, TMEM184B, TMEM184C, TMEM185A, TMEM185B, TMEM240, TMEM42,
TMEM81, TMSB10, TMSB4X, TMUB2, TOB2P1, TOE1, TOMM20L, TOMM5, TOMM6, TOMM7, TOR1AIP1, TPRKB, TPST2, TRAF3IP2-AS1, TRAF7, TRAK1, TRAPPC10, TRAPPC2, TRAPPC2L, TRAPPC5, TRIAP1, TRIM44, TRMT1, TRMT112, TRMT5,
TRPV1, TRUB2, TSG101, TSLIG1, TSNAXIP1, TSPAN14, TSPAN31, TSPYL1, TSPYL3, TSSC4, TSTD1, TTC21A, TTC21B, TTC23L, TTC33, TTC39A, TTC41P, TTC9C, TTI1, TTTY14, TUBA1A, TUBB2A, TUBB4B, TUBGCP2, TUBGCP4,
TUBGCP5, TUBGCP6, TULP4, TUT1, TWF1, TXLNA, TXNDC12, TYRO3P, TYW3, UBA52, UBA6-DT, UBAP1L, UBB, UBC, UBE2A, UBE2S, UBE2V1, UBFD1, UBN1, UBOX5, UBR1, UBXN1, UCN2, UEVLD, UFL1,
UFM1, UGCG, UGDH, UGP2, UNC45A, UPF3A, UQCC3, UQCRFS1, URB2, USB1, USP21, USP27X, USP54, USP9Y, UTP11, UTP14A, UTP14C, UTP23, UTP25, UTP4, UTY, VAMP2, VAPA, VAPB, VDAC2,
VEPH1, VPS18, VPS26C, VPS37A, VRK2, VRK3, WBP1, WDR5B, WDR83, WDR83OS, WDR97, WDSUB1, WFS1, WLS, WNK4, WRN, WRNIP1, WWC3, XBP1, XPA, XPC, XRCC1, XRCC6, YARS1, YDJC,
YIPF1, YIPF2, YIPF3, YIPF4, YIPF5, YIPF6, YJEFN3, YTHDC1, YTHDC2, YY1AP1, ZBTB11, ZBTB3, ZC3H10, ZFAND2A, ZFHX4, ZFP36L1, ZFP36L2, ZFY, ZGPAT, ZMIZ2, ZMYM4, ZNF137P, ZNF20, ZNF205-AS1, ZNF317,
ZNF408, ZNF417, ZNF419, ZNF432, ZNF439, ZNF48, ZNF558, ZNF567, ZNF581, ZNF587, ZNF598, ZNF619, ZNF674, ZNF713, ZNF732, ZNF740, ZNF777, ZNF875, ZNHIT1, ZRANB1, ZRANB2, ZRSR2, ZSCAN16, ZSCAN2, ZW10
